Set: legg-perthes disease
Species: Homo sapiens
Database: Harmonizome dataset GAD Gene-Disease Associations
Description: Avascular necrosis of the proximal epiphysis of the femur occurring in growing children and caused by an interruption of the blood supply to the head of the femur close to the hip joint. The necrosis is characteristically associated with flattening of the femoral head, for which reason the term coxa plana has been used to refer to this feature in the medical literature. (Human Phenotype Ontology, HP_0005743)
Set type: disease
Association: gene-disease associations curated from genetic association studies
Measurement: genetic association by data aggregation from genome-wide association and other genetic association studies

Genes (1):
- FGB (fibrinogen beta chain)
